Organism: Homo sapiens
Source: Enrichr library Rummagene kinases
Set type: gene sets mined from supplementary tables of open-access papers
Resource: https://rummagene.com/

Genes (1186):
AANAT, ABCA1, ABCA3, ABCA5, ABCB1, ABCB11, ABCB4, ABCB5, ABCB6, ABCC1, ABCC10, ABCC2, ABCC3, ABCC4, ABCC5, ABCC9, ABCG1, ABCG2, ABL1, ABL2, ACAT1, ACE, ACE2, ACHE, ACP1,
ACP5, ACTC1, ACTN2, ACVR1, ACVR1B, ACY1, ADA, ADAMTS4, ADH1A, ADH1B, ADH1C, ADK, ADM, ADORA1, ADORA2A, ADRA1A, ADRA1B, ADRA2A, ADRA2B, ADRA2C, ADRB2, AFP, AGO1, AGT, AGTR1,
AHCY, AHR, AIDA, AK4, AK4P3, AKR1C1, AKR1C2, AKR1C3, AKR1C4, AKR1D1, AKT1, ALB, ALDH1A1, ALDH3A1, ALK, ALKBH2, ALKBH3, ALOX12, ALOX15, ALOX15B, ALOX5, ALPG, ALPI, ALPL, ALPP,
ANGPT1, ANGPT2, ANPEP, ANXA1, ANXA11, AOC1, AOX1, APAF1, APEX1, APOA5, APOB, APOBEC2, APOC1, APOC3, APOE, APP, AQP4, AR, ARHGEF4, ARNT, ASIC3, ASMT, ASPH, ASS1, ATAD5,
ATF5, ATG5, ATIC, ATM, ATP1A1, ATP5F1A, ATP5F1B, ATP5F1C, AXL, B4GALT2, BAD, BAX, BBOX1, BCHE, BCL2, BCL2L11, BDKRB1, BDNF, BECN1, BIRC5, BLK, BLVRB, BMP2K, BMP5, BMP7,
BMPR1B, BMPR2, BMX, BRAF, BRCA1, BRD4, BTK, C1QA, C1QB, C1QC, C3, C5, C8orf44-SGK3, CA1, CA2, CA3, CACNA1G, CACNA1H, CALCA, CALM1, CALR, CAMK1D, CAMK2A, CAMK2D, CAMKK2,
CAPN10, CARTPT, CASK, CASP1, CASP3, CASP7, CASP8, CASP9, CBR1, CBR3, CBX1, CCK, CCL17, CCL18, CCL2, CCL21, CCL3, CCL3L1, CCL3L3, CCL4, CCL4L1, CCL4L2, CCN2, CCND1, CCR2,
CCR5, CCT3, CD38, CD40, CD80, CD86, CDA, CDH11, CDH17, CDK1, CDK16, CDK2, CDK4, CDK6, CDO1, CEBPB, CEL, CEP68, CES1, CES1P1, CFH, CFLAR, CFTR, CHAT, CHEK1,
CHEK2, CHIA, CHKA, CHRFAM7A, CHRM1, CHRM2, CHRM3, CHRM4, CHRM5, CHRNA2, CHRNA3, CHRNA4, CHRNA5, CHRNA7, CHRNB1, CHRNB4, CHST1, CHUK, CILK1, CLDN16, CMPK1, CNOT1, CNR1, CNR2, COL18A1,
COL26A1, COMT, COQ2, CP, CR1, CR1L, CREBBP, CRHR1, CRISPLD2, CRLF2, CRP, CRTC2, CRYZ, CSF1R, CSF3, CSF3R, CSK, CSNK2A1, CSNK2A3, CSNK2B, CST3, CTDSP1, CTH, CTLA4, CTNNB1,
CTSA, CTSL, CTSS, CTSV, CXCL10, CXCL12, CXCL13, CXCR2, CXCR4, CYB5R3, CYBA, CYCS, CYP11B1, CYP11B2, CYP17A1, CYP19A1, CYP1A2, CYP24A1, CYP27B1, CYP2A13, CYP2A6, CYP2A7, CYP2B6, CYP2C18, CYP2C19,
CYP2C9, CYP2D6, CYP2D7, CYP2E1, CYP2F1, CYP2F2P, CYP2J2, CYP2R1, CYP3A43, CYP3A5, CYP4A11, CYP4A22, CYP4F11, CYP4F12, CYP4F2, CYP4F3, CYP4X1, CYP8B1, CYSLTR1, DAPK1, DAPK2, DAPK3, DBH, DCLK1, DCLK2,
DCLK3, DDAH1, DDC, DDHD1, DDIT3, DDR1, DDR2, DDX20, DEFA5, DHFR, DHFR2, DHODH, DISP1, DNAAF9, DNMT3A, DOK5, DOP1B, DPEP1, DPYD, DRD1, DRD2, DRD3, DRD4, DRD5, DROSHA,
DSE, DTNBP1, DYRK1A, DYRK1B, EDN1, EDNRA, EGFR, EGLN1, EGLN2, EGLN3, EHMT2, EIF2AK1, EIF2AK2, EIF2AK4, EIF3F, EIF4E, EIF4EBP1, EMSY, EPAS1, EPHA1, EPHA2, EPHA3, EPHA4, EPHA5, EPHA6,
EPHA7, EPHA8, EPHB1, EPHB2, EPHB4, EPHB6, EPHX1, EPM2A, EPO, EPX, ERAP1, ERBB2, ERBB4, ERCC1, ERCC2, ERCC5, ERICH3, ERN1, ESR1, ESR2, EYA4, F10, F11, F12, F13A1,
F2, F2R, F2RL1, F3, F5, F7, F9, FAAH, FABP1, FABP2, FAS, FBXO21, FCER1G, FCGR1A, FCGR1BP, FCGR2A, FCGR2B, FCGR2C, FCGR3A, FCGR3B, FEN1, FER, FES, FGF2, FGFR1,
FGFR2, FGFR3, FGFR4, FGR, FHIT, FKBP1A, FKBP1C, FKBP5, FLT1, FLT3, FLT4, FMO1, FMO2, FMO3, FOLR1, FOXO1, FOXP3, FPGS, FRK, FSIP1, FTO, FYN, FZD4, G6PD, GABRA6,
GABRP, GABRQ, GAK, GAL, GALNT17, GAPVD1, GATA3, GATA4, GATM, GC, GCLC, GCLM, GDNF, GEMIN4, GFAP, GGCX, GGH, GGT1, GGT2P, GGT3P, GGTLC1, GGTLC2, GGTLC3, GLDC, GLRA1,
GLRA2, GLRA3, GLRB, GLS, GLUL, GMNN, GNB3, GNL3, GNRHR, GOT1, GOT2, GP1BA, GP6, GPER1, GPR12, GPR18, GPR55, GPT, GPX1, GRIA3, GRIK4, GRIN1, GRIN2A, GRIN2B, GRIN2D,
GRIN3A, GRK4, GRK5, GSK3A, GSK3B, GSR, GSS, GSTA1, GSTA2, GSTA3, GSTA5, GSTM1, GSTM3, GSTM5, GSTP1, GSTT1, GUCY1A2, H2AX, HAS3, HCK, HDAC2, HEMK2, HES6, HFE, HGF,
HIBCH, HINT1, HIPK2, HIPK3, HLA-DQA1, HLA-DQA2, HLA-DQB1, HLA-DQB2, HLA-DRA, HLA-DRB1, HLA-DRB3, HLA-DRB4, HLA-DRB5, HMGB1, HMGCR, HMMR, HNF4A, HNMT, HOXA10, HPGD, HPSE, HPX, HRH1, HRH2, HRH4,
HSD11B1, HSD11B2, HSD17B10, HSP90AA1, HSP90AA4P, HSP90AB1, HSP90AB3P, HSPA2, HSPA8, HTR1A, HTR1B, HTR1D, HTR1F, HTR2A, HTR2B, HTR2C, HTR3A, HTR3B, HTR4, HTR6, HTR7, HTT, HYAL2, ICAM1, ICMT,
IDH1, IDO1, IFIT1, IFIT1B, IFNAR1, IFNAR2, IFNG, IFNL1, IFNL2, IFNL3, IGFBP1, IKBKB, IKBKE, IKZF3, IL10, IL11, IL12A, IL12B, IL13, IL17A, IL17F, IL18, IL1A, IL1B, IL1R1,
IL1RN, IL2, IL21R, IL22, IL23R, IL27, IL2RA, IL2RB, IL3, IL4, IL5, IL6, IL6R, IL7R, IMPDH1, IMPDH2, INHBA, INSR, INSRR, IRAK1, IRAK3, IRAK4, IRF6, IRS1, IRS2,
ISL1, ITGA2, ITGA2B, ITGA5, ITGAL, ITGAM, ITGB2, ITGB3, ITK, ITPA, IVL, JAG1, JAK1, JAK2, JAK3, JUN, JUNB, KAT2A, KCNH2, KCNH7, KCNJ11, KCNQ1, KDM4A, KDM5D, KDR,
KHSRP, KIF6, KIRREL2, KIT, KLC3, KLK1, KLRC1, KLRC4, KLRC4-KLRK1, KLRD1, KLRK1, KRAS, KRT19, LATS1, LCK, LCN2, LDLR, LEP, LEPR, LIF, LIG3, LIMK1, LIMK2, LINC02210-CRHR1, LIPC,
LRP1, LRP2, LRRC15, LRRK2, LTA, LTA4H, LTB4R, LTC4S, LTK, LYN, MACO1, MAOA, MAOB, MAP2, MAP2K3, MAP2K5, MAP2K6, MAP3K20, MAP4K1, MAP4K3, MAPK10, MAPK13, MAPK14, MAPK15, MAPK4,
MAPK7, MAPK8, MAPK9, MAPT, MBP, MC2R, MC4R, MCHR1, MCL1, MDGA2, ME3, MED1, MELK, MET, MGAT4A, MGMT, MIA3, MICA, MICB, MKNK2, MMP1, MMP2, MMP7, MMP8, MPL,
MPO, MRS2, MST1R, MT-ATP6, MT-ND1, MT1X, MT2A, MTHFR, MTNR1A, MTNR1B, MTOR, MTR, MYD88, MYH6, MYLK, MYLK3, NAT1, NAT2, NCF4, NEDD4, NEU1, NEU2, NEU3, NFATC1, NFATC2,
NFE2L2, NFKB1, NFKBIA, NLRP3, NME1, NME1-NME2, NME2, NME2P1, NOD2, NOS1, NOS2, NOS3, NOTCH1, NOX4, NPC1, NPHS1, NPPC, NPSR1, NQO1, NQO2, NR0B1, NR0B2, NR1I2, NR1I3, NR2E3,
NR3C1, NR3C2, NR5A1, NR5A2, NRG1, NT5C2, NTF3, NTRK1, NTRK2, NTRK3, OAS1, OASL, ODC1, OGFOD1, OGFOD2, OPRD1, OPRK1, OPRM1, OR10P1, ORM1, ORM2, OXSR1, P2RY1, P2RY12, P3H1,
P3H2, P3H3, P4HA1, P4HTM, PADI4, PAFAH1B2, PAK1, PAK2, PAK3, PAK4, PAM, PANX1, PAX8, PBRM1, PC, PCNA, PDE10A, PDE1A, PDE1B, PDE1C, PDE2A, PDE3A, PDE3B, PDE4A, PDE4B,
PDE4C, PDE4D, PDE5A, PDE6A, PDE6B, PDE6C, PDE6D, PDE6G, PDE6H, PDE7A, PDE7B, PDE8A, PDE8B, PDE9A, PDGFRA, PDGFRB, PDLIM5, PDPK1, PDPK2P, PEAR1, PGR, PHYH, PIK3C2G, PIK3CA, PIK3CD,
PIK3CG, PIK3R2, PIM1, PIM3, PIP4K2B, PIP4K2C, PKM, PKN1, PLA2G4A, PLAU, PLAUR, PLCG1, PLEKHN1, PLK1, PLK2, PLK3, PLOD1, PLOD2, PLOD3, PLTP, PNPLA3, POLG, POLH, POLI, POLK,
POLR1G, PON1, POR, PPARA, PPARG, PPP1R13L, PPP3CA, PRKAA1, PRKAA2, PRKAB1, PRKAB2, PRKACA, PRKACB, PRKAG1, PRKAG2, PRKAG3, PRKCA, PRKCD, PRKCE, PRKCG, PRKCI, PRKCQ, PRKD1, PRKDC, PRSS1,
PRSS2, PRSS3, PRSS3P2, PSMB1, PSMB5, PTEN, PTGDR, PTGER1, PTGER2, PTGER3, PTGER4, PTGES, PTGIR, PTGIS, PTGS1, PTGS2, PTH, PTH1R, PTK2, PTK2B, PTK6, PTMA, PTPN2, PTPN22, PTPRC,
RAB9A, RAC2, RAD52, RAF1, RALBP1, RAPGEF3, RAPGEF4, RAPGEF5, RARA, RB1, RBX1, RCAN1, RCE1, RECQL, REEP5, REL, RELA, RET, REV3L, RFK, RGS5, RHOA, RIOK1, RIOK2, RIOK3,
RIPK1, RIPK2, RIPK4, ROCK2, RORA, RORB, RORC, ROS1, RPP30, RPS19, RPS6KA1, RPS6KA3, RPS6KA6, RRM2B, RSRP1, RUVBL2, RYR1, RYR2, S100A10, S100A11, SAG, SBK1, SBK3, SCAP, SCARB1,
SCD, SDHB, SDS, SERPINA1, SERPINA6, SERPINA7, SERPINE1, SERPING1, SF3B3, SFTPA1, SFTPA2, SGK3, SH2B1, SH2B3, SH3BP2, SHBG, SHMT1, SI, SIGMAR1, SIK1, SIK2, SIK3, SIRT1, SIRT5, SLC10A1,
SLC10A2, SLC15A1, SLC15A2, SLC16A1, SLC16A10, SLC16A7, SLC18A2, SLC19A1, SLC22A1, SLC22A12, SLC22A2, SLC22A3, SLC22A4, SLC22A5, SLC22A6, SLC22A7, SLC22A8, SLC28A2, SLC28A3, SLC29A1, SLC29A3, SLC29A4, SLC2A1, SLC2A4, SLC2A9,
SLC30A9, SLC41A1, SLC41A3, SLC47A1, SLC47A2, SLC5A1, SLC5A2, SLC5A4, SLC6A12, SLC6A2, SLC6A3, SLC6A4, SLC6A5, SLC7A11, SLC7A5, SLCO1A2, SLCO1B1, SLCO1B3, SLCO1B7, SLCO1C1, SLCO2B1, SLCO3A1, SLCO4A1, SLCO4C1, SLPI,
SMAD2, SMAD3, SMN1, SMN2, SMPD1, SNCA, SOAT1, SOCS3, SOD1, SORCS2, SPIDR, SPP1, SRC, SRD5A2, SRI, STAT1, STAT2, STAT3, STAT4, STAT5A, STK16, STK17B, STK24, STK26, STK39,
STX4, SUMO1, SYK, TAC1, TANK, TAPBP, TARDBP, TBK1, TBXA2R, TBXAS1, TCF7L2, TCL1A, TDO2, TDP1, TEAD1, TEC, TEK, TF, TFAP2A, TFPI, TG, TGFB1, TGFBR1, TGFBR2, TGFBR3,
TGM2, TH, THBD, THBS1, THRA, THRB, THRSP, TIE1, TJP1, TLR3, TLR4, TLR7, TLR9, TMLHE, TMPRSS2, TNF, TNFAIP3, TNFAIP6, TNFRSF11A, TNFRSF1A, TNFRSF1B, TNFSF10, TNFSF13B, TNNT2, TNRC6A,
TNRC6B, TOLLIP, TOMM40, TOP2A, TP53, TPH2, TPM3, TPMT, TRAF1, TRAF3IP2, TRPA1, TRPC5, TRPM6, TRPM7, TRPV1, TRPV4, TSC1, TSC22D3, TSG101, TSHR, TUB, TUBA1B, TUBA1C, TUBA3C, TUBA3D,
TUBA4A, TUBB, TUBB1, TUBB2A, TUBB2B, TUBB3, TUBB4A, TUBB6, TUT7, TXK, TXN, TXNRD1, TYK2, TYMP, TYMS, UBA1, UBR1, UGT1A1, UGT1A10, UGT1A3, UGT1A4, UGT1A5, UGT1A6, UGT1A7, UGT1A8,
UGT1A9, UGT2A1, UGT2B10, UGT2B11, UGT2B15, UGT2B17, UGT2B28, UGT2B4, UGT2B7, UGT3A1, UGT3A2, ULK3, UMOD, USP1, VCAM1, VDAC1, VDR, VEGFA, VEGFB, VEGFC, VHL, VIP, VKORC1, VKORC1L1, VWF,
WEE1, XDH, XPO5, XRCC1, YARS1, YES1, ZAP70, ZBTB22, ZMAT4, ZNF697, ZSCAN25

Gene set: PMC9377275-Table1.XLSX-1209 DPTSGs-AAK1 AAK1
Study: PMC9377275
